trachea development
Sus scrofa, Gene Ontology annotations

The process whose specific outcome is the progression of a trachea over time, from its formation to the mature structure. The trachea is the portion of the airway that attaches to the bronchi as it branches.

Identifier: GO:0060438
Parent terms: is a animal organ development; part of respiratory system development
Aspect: biological process
Evidence codes: IEA electronic annotation

Genes annotated directly (1):
- FOXF1 (forkhead box F1): involved in, IEA
